WP_PERTURBATIONS_TO_HOST_CELL_AUTOPHAGY_INDUCED_BY_SARS_COV_2_PROTEINS
Homo sapiens, MSigDB 2026.2.Hs, WikiPathways

Perturbations to host cell autophagy induced by SARS CoV 2 proteins

Exact source: WP4936

Members (44):
- ATG5 (autophagy related 5)
- GABARAPL2 (GABA type A receptor associated protein like 2)
- RB1CC1 (RB1 inducible coiled-coil 1)
- CALCOCO2 (calcium binding and coiled-coil domain 2)
- ATG2B (autophagy related 2B)
- LAMP2 (lysosome associated membrane protein 2)
- MLST8 (MTOR associated protein MLST8)
- ATG12 (autophagy related 12)
- DEPTOR (DEP domain containing MTOR interacting protein)
- OPTN (optineurin)
- RPS6KB1 (ribosomal protein S6 kinase B1)
- RPS6 (ribosomal protein S6)
- LARP1 (La ribonucleoprotein 1, translational regulator)
- TMEM59 (transmembrane protein 59)
- PPP1R9A (protein phosphatase 1 regulatory subunit 9A)
- APOB (apolipoprotein B)
- VAMP8 (vesicle associated membrane protein 8)
- ATG3 (autophagy related 3)
- PKM (pyruvate kinase M1/2)
- VPS16 (VPS16 core subunit of CORVET and HOPS complexes)
- RPTOR (regulatory associated protein of MTOR complex 1)
- ATG7 (autophagy related 7)
- VPS41 (VPS41 subunit of HOPS complex)
- MTOR (mechanistic target of rapamycin kinase)
- ATG4A (autophagy related 4A cysteine peptidase)
- VPS18 (VPS18 core subunit of CORVET and HOPS complexes)
- RHEB (Ras homolog, mTORC1 binding)
- EIF4B (eukaryotic translation initiation factor 4B)
- TAX1BP1 (Tax1 binding protein 1)
- VPS39 (VPS39 subunit of HOPS complex)
- ULK1 (unc-51 like autophagy activating kinase 1)
- MAP1LC3B (microtubule associated protein 1 light chain 3 beta)
- SQSTM1 (sequestosome 1)
- NBR1 (NBR1 autophagy cargo receptor)
- VPS33A (VPS33A core subunit of CORVET and HOPS complexes)
- AKT1S1 (AKT1 substrate 1)
- LAMTOR1 (late endosomal/lysosomal adaptor, MAPK and MTOR activator 1)
- ATG13 (autophagy related 13)
- PRKAA2 (protein kinase AMP-activated catalytic subunit alpha 2)
- AKT1 (AKT serine/threonine kinase 1)
- VPS11 (VPS11 core subunit of CORVET and HOPS complexes)
- ATG9A (autophagy related 9A)
- ATG16L1 (autophagy related 16 like 1)
- RAB7A (RAB7A, member RAS oncogene family)
